Relations of Homo sapiens DPEP2 in curated interaction databases, through Pathway Commons

DPEP2 interacts with ADPGK (BioGRID) [PMID 33961781]; AGPAT1 (BioGRID) [PMID 33961781]; ARSA (IntAct/BioGRID) [PMID 28514442]; ARSK (IntAct/BioGRID) [PMID 28514442]; ART5 (BioGRID) [PMID 33961781]; CEMIP2 (BioGRID) [PMID 33961781]; CHD4 (BioGRID) [PMID 21555454]; CHID1 (BioGRID) [PMID 33961781]; CHPF2 (IntAct/BioGRID) [PMID 26186194, 28514442, 33961781]; CHST12 (BioGRID) [PMID 26186194]; CHST14 (BioGRID) [PMID 33961781]; CLGN (BioGRID) [PMID 33961781]; CNTNAP3B (BioGRID) [PMID 26186194]; DPEP3 (IntAct/BioGRID) [PMID 28514442, 33961781]; EMILIN3 (BioGRID) [PMID 26186194]; ERFE (BioGRID) [PMID 33961781]; FAS (BioGRID) [PMID 33961781]; FGFR4 (BioGRID) [PMID 33961781]; FUT11 (IntAct/BioGRID) [PMID 26186194, 28514442, 33961781]; GALNS (IntAct/BioGRID) [PMID 26186194, 28514442, 33961781]; GDF15 (BioGRID) [PMID 33961781]; GET1 (BioGRID) [PMID 26186194, 33961781]; GFPT2 (BioGRID) [PMID 26186194]; GUSB (BioGRID) [PMID 33961781]; HYAL2 (IntAct/BioGRID) [PMID 26186194, 28514442, 33961781].
DPEP2 interacts with ITGAV (IntAct/BioGRID) [PMID 26186194, 28514442, 33961781]; KDELR3 (IntAct/BioGRID) [PMID 26186194, 28514442]; LRFN3 (IntAct/BioGRID) [PMID 26186194, 28514442, 33961781]; MAN2B2 (BioGRID) [PMID 33961781]; METTL9 (IntAct/BioGRID) [PMID 26186194, 28514442, 33961781]; NLGN3 (IntAct/BioGRID) [PMID 25464930]; NOMO1 (BioGRID) [PMID 33961781]; OS9 (IntAct/BioGRID) [PMID 26186194, 28514442, 33961781]; PAM (BioGRID) [PMID 26186194]; PCSK9 (BioGRID) [PMID 33961781]; PLTP (IntAct/BioGRID) [PMID 26186194, 28514442]; POF1B (BioGRID) [PMID 33961781]; POGLUT1 (IntAct/BioGRID) [PMID 26186194, 28514442, 33961781]; POGLUT2 (BioGRID) [PMID 33961781]; POMGNT2 (BioGRID) [PMID 33961781]; QSOX1 (BioGRID) [PMID 33961781]; SEL1L (BioGRID) [PMID 33961781]; SEMA4B (BioGRID) [PMID 33961781]; SIL1 (BioGRID) [PMID 33961781]; TAF1D (BioGRID) [PMID 33961781]; TAFAZZIN (IntAct/BioGRID) [PMID 28514442, 33961781]; YIF1A (BioGRID) [PMID 26186194].